# cardiac ventricle formation

Organism: Mus musculus
Source: Gene Ontology annotations
Aspect: biological process
Evidence codes: IEA electronic annotation; IGI genetic interaction; IMP mutant phenotype; ISO sequence orthology

The developmental process pertaining to the initial formation of a cardiac ventricle from unspecified parts. A cardiac ventricle receives blood from a cardiac atrium and pumps it out of the heart.

Genes annotated directly (3):
- Mesp1 (mesoderm posterior 1): involved in, IEA; ISO
- Nkx2-5 (NK2 homeobox 5): acts upstream of or within, IGI with Mef2c (results in formation of primitive ventricle) PMID:19035347
- Mef2c (myocyte enhancer factor 2C): acts upstream of or within, IGI with Nkx2-5 (results in formation of primitive ventricle) PMID:19035347 | involved in, IMP PMID:16680724

Further genes annotated to more specific terms (6):
Hand1, Hand2, Notch1, Pcdha9, Smarcd3, Tbx5

Identifier: GO:0003211
Parent terms: is a cardiac chamber formation; part of cardiac ventricle morphogenesis
Child terms with annotated genes: cardiac left ventricle formation (3); cardiac right ventricle formation (4)
